Organism: Bos taurus
Source: Gene Ontology annotations
Aspect: biological process
Evidence codes: IEA electronic annotation

Genes annotated directly (2):
- POU4F1 (POU class 4 homeobox 1): involved in, IEA
- NTRK2 (neurotrophic receptor tyrosine kinase 2): involved in, IEA

GO term: peripheral nervous system neuron development
The process whose specific outcome is the progression of a neuron whose cell body is located in the peripheral nervous system, from initial commitment of the cell to a neuronal fate, to the fully functional differentiated neuron.
Identifier: GO:0048935
Parent terms: is a neuron development; part of peripheral nervous system neuron differentiation
